mitral valve disease
Homo sapiens, Rat Genome Database disease ontology annotations

Identifier: DOID:61
Synonyms: chronic rheumatic mitral valve; disease of mitral valve; Mitral RH valve dis.; rheumatic disease of mitral valve; Rheumatic mitral insufficiency; rheumatic mitral valve changes
Parent terms: is a heart valve disease
Child terms with annotated genes: mitral valve insufficiency (27); mitral valve stenosis (5); mitral valve prolapse (38)
Evidence codes: IAGP association of genotype and phenotype; ISS sequence or structural similarity

Genes annotated directly (3):
- ACE (angiotensin I converting enzyme): susceptibility, IAGP PMID:14765837
- IFT88 (intraflagellar transport 88): ISS from MouseDO
- MTHFR (methylenetetrahydrofolate reductase): susceptibility, IAGP PMID:26813460

Further genes annotated to more specific terms (62):
- FBN2 (fibrillin 2)
- SOS1 (SOS Ras/Rac guanine nucleotide exchange factor 1)
- COL2A1 (collagen type II alpha 1 chain)
- HLA-B (major histocompatibility complex, class I, B)
- KRT12 (keratin 12)
- TSHR (thyroid stimulating hormone receptor)
- NKX2-5 (NK2 homeobox 5)
- LMCD1 (LIM and cysteine rich domains 1)
- COL5A1 (collagen type V alpha 1 chain)
- MAP3K7 (mitogen-activated protein kinase kinase kinase 7)
- KCNE1 (potassium voltage-gated channel subfamily E regulatory subunit 1)
- IL10 (interleukin 10)
- TRPS1 (transcriptional repressor GATA binding 1)
- NF1 (neurofibromin 1)
- MECOM (MDS1 and EVI1 complex locus)
- MKS1 (MKS transition zone complex subunit 1)
- HNF1A (HNF1 homeobox A)
- DZIP1 (DAZ interacting zinc finger protein 1)
- LTBP3 (latent transforming growth factor beta binding protein 3)
- TGFBR2 (transforming growth factor beta receptor 2)
- TGFB2 (transforming growth factor beta 2)
- TTN (titin)
- TGFBR1 (transforming growth factor beta receptor 1)
- TCF12 (transcription factor 12)
- DYSF (dysferlin)
- PLAU (plasminogen activator, urokinase)
- SLC17A5 (solute carrier family 17 member 5)
- RAB5C (RAB5C, member RAS oncogene family)
- AGT (angiotensinogen)
- DNAH11 (dynein axonemal heavy chain 11)
- PKD1 (polycystin 1, transient receptor potential channel interacting)
- DCHS1 (dachsous cadherin-related 1)
- FBN1 (fibrillin 1)
- CFTR (CF transmembrane conductance regulator)
- TAB2 (TGF-beta activated kinase 1 (MAP3K7) binding protein 2)
- ARVCF (ARVCF delta catenin family member)
- SALL1 (spalt like transcription factor 1)
- ECEL1 (endothelin converting enzyme like 1)
- POC5 (POC5 centriolar protein)
- TGFB3 (transforming growth factor beta 3)
- EP300 (EP300 lysine acetyltransferase)
- ABCA4 (ATP binding cassette subfamily A member 4)
- TNXB (tenascin XB)
- LOC126862124
- IDUA (alpha-L-iduronidase)
- SLC39A13 (solute carrier family 39 member 13)
- NSUN2 (NOP2/Sun RNA methyltransferase 2)
- CRELD1 (CRELD disulfide isomerase 1)
- SURF1 (SURF1 cytochrome c oxidase assembly factor)
- HCFC1 (host cell factor C1)
- MED12 (mediator complex subunit 12)
- RBM20 (RNA binding motif protein 20)
- CHD7 (chromodomain helicase DNA binding protein 7)
- KIF1A (kinesin family member 1A)
- FLNA (filamin A)
- MECP2 (methyl-CpG binding protein 2)
- TSC2 (TSC complex subunit 2)
- SH3PXD2B (SH3 and PX domains 2B)
- MYH7 (myosin heavy chain 7)
- PRKACA (protein kinase cAMP-activated catalytic subunit alpha)
- RPS6KA3 (ribosomal protein S6 kinase A3)
- DES (desmin)
